Gene set: Renal glycosuria
Species: Homo sapiens
Database: Enrichr library Rare Diseases AutoRIF ARCHS4 Predictions
Set type: genes associated with a disease
Resource: https://amp.pharm.mssm.edu/geneshot/

Genes (200):
A1CF, AADAC, ABCB4, ABCD1, ABCG8, ACAA1, ACOX2, ACSL5, ACSM2B, ACSM5, ADH1A, ADH1C, ADH6, AFM, AGXT, AGXT2, AKR1C4, AKR7A3, ALB, ALDH4A1, ALDOB, AMBP, ANG, ANGPTL3, ANPEP,
ANXA11, APOA5, APOC1, APOC2, APOC3, APOC4-APOC2, APOH, ARG1, ARHGEF10L, ASGR2, ASL, BAAT, BCL3, BHMT2, C1orf115, C1RL, C2, C3, C4A, C4BPA, C5, C6, C8A, C8B, C9,
CCL15-CCL14, CDHR2, CDHR5, CERS2, CES2, CFB, CFHR2, CFHR5, CIDEB, CLRN3, CPB2, CREB3L3, CTDSP1, CTSZ, CYP27A1, CYP2C18, CYP2C8, CYP2C9, CYP2D6, CYP2J2, CYP4A11, CYP4F12, CYP4F2, DGAT1, DPYS,
ENTPD5, EPHX1, EPS8L3, ESRRA, F11, F13B, F2, F5, F7, F9, FABP1, FCGRT, FGA, FGB, FGG, FGL1, FMO5, FTCD, FURIN, G6PC1, GAA, GBA3, GJB1, GLYCTK, GPT,
GRN, GYS2, H6PD, HAO1, HAO2, HGD, HNF4A, HP, HPD, HPN, HPR, HPX, HSD17B6, IL13RA1, INHBC, ITIH1, ITIH3, ITIH4, KHK, KHNYN, KIAA2013, KNG1, LAMP1, MAOB, MAT1A,
MBL2, MGAT1, MGAT4B, MLXIPL, MOGAT2, MST1, MTARC2, MTND4P20, MTTP, MVP, NAT2, NR1H4, NR1I2, NUCB1, OGFR, ORM1, ORM2, OSGIN1, OTC, PAH, PCK1, PCK2, PLA2G12B, PLG, PON1,
POR, PRAP1, PROC, PRODH2, RP11-903H12.5, RP4-608O15.3, RP5-966M1.6, RXRA, SAA4, SEC16B, SELENOP, SEMA4G, SEPHS2, SERPINA1, SERPINA4, SERPINC1, SERPIND1, SERPINF2, SLC17A4, SLC22A1, SLC22A7, SLC23A1, SLC28A1, SLC2A2, SLC38A3,
SLC39A14, SLC39A5, SLC5A9, SLCO1B1, SLCO2B1, TDO2, TF, TGOLN2, TM4SF5, TMBIM1, TMEM127, TMEM176A, TMEM37, TMEM82, TMPRSS6, TNIP1, TOM1, UGT1A4, UGT2A3, UGT2B10, UGT2B4, UGT2B7, VNN1, VTN, XPNPEP2
